positive regulation of relaxation of smooth muscle
Bos taurus, Gene Ontology annotations

Any process that activates or increases the frequency, rate or extent of relaxation of smooth muscle.

Identifier: GO:1901082
Synonyms: activation of smooth muscle relaxation; positive regulation of smooth muscle relaxation; up regulation of relaxation of smooth muscle; up regulation of smooth muscle relaxation; up-regulation of relaxation of smooth muscle; up-regulation of smooth muscle relaxation
Parent terms: is a positive regulation of relaxation of muscle; is a regulation of relaxation of smooth muscle
Regulates: positively regulates relaxation of smooth muscle
Aspect: biological process
Evidence codes: IDA direct assay

Genes annotated directly (1):
- NOS3 (nitric oxide synthase 3): involved in, IDA PMID:9843699
